Organism: Homo sapiens
Source: Rat Genome Database disease ontology annotations
Evidence codes: IAGP association of genotype and phenotype

Genes annotated directly (1):
- NARS1 (asparaginyl-tRNA synthetase 1): IAGP from ClinVar; IAGP from OMIM; IAGP from ClinVar PMID:25741868

Disease: Neurodevelopmental Disorder with Microcephaly, Impaired Language, Epilepsy, and Gait Abnormalities
Identifier: DOID:9008961
Synonyms: NEDMILEG; Neurodevelopmental Disorder with Microcephaly, Impaired Language, Epilepsy, and Gait Abnormalities, Autosomal Dominant
Parent terms: is a microcephaly; is a epilepsy; is a Neurodevelopmental Disorders; is a Language Development Disorders; is a Neurologic Gait Disorders
